# Preaxial foot polydactyly

Organism: Homo sapiens
Source: Human Phenotype Ontology gene annotations

Duplication of all or part of the first ray.

Genes with this phenotype in their diseases (22):
- CPLANE1 (ciliogenesis and planar polarity effector complex subunit 1): orofaciodigital syndrome type 6 (OMIM:277170, 12/12)
- CPLX1 (complexin 1): Wolf-Hirschhorn syndrome (OMIM:194190, occasional)
- CTBP1 (C-terminal binding protein 1): Wolf-Hirschhorn syndrome (OMIM:194190, occasional)
- FGFR2 (fibroblast growth factor receptor 2): Jackson-Weiss syndrome (ORPHA:1540, occasional)
- FGFRL1 (fibroblast growth factor receptor like 1): Wolf-Hirschhorn syndrome (OMIM:194190, occasional)
- GeneID:105804841: polydactyly of a triphalangeal thumb (OMIM:174500, frequent)
- GLI3 (GLI family zinc finger 3): Greig cephalopolysyndactyly syndrome (OMIM:175700, 37/51); Greig cephalopolysyndactyly syndrome (ORPHA:380, very frequent); polydactyly, postaxial, type A1 (OMIM:174200, 2/3)
- HOXD13 (homeobox D13): synpolydactyly type 1 (OMIM:186000, occasional)
- IFT172 (intraflagellar transport 172): Bardet-Biedl syndrome 20 (OMIM:619471, 1/2)
- KIF7 (kinesin family member 7): hydrolethalus syndrome 2 (OMIM:614120, 3/4); acrocallosal syndrome (OMIM:200990, very frequent)
- LETM1 (leucine zipper and EF-hand containing transmembrane protein 1): Wolf-Hirschhorn syndrome (OMIM:194190, occasional)
- LMBR1 (limb development membrane protein 1): Laurin-Sandrow syndrome (ORPHA:2378, very frequent)
- MEGF8 (multiple EGF like domains 8): Carpenter syndrome (ORPHA:65759, frequent)
- NEK1 (NIMA related kinase 1): Orofaciodigital syndrome type 2 (ORPHA:2751, frequent); orofaciodigital syndrome II (OMIM:252100, frequent)
- NSD2 (nuclear receptor binding SET domain protein 2): Wolf-Hirschhorn syndrome (OMIM:194190, occasional)
- PITX1 (paired like homeodomain 1): clubfoot (OMIM:119800, 1/6)
- RAB23 (RAB23, member RAS oncogene family): RAB23-related Carpenter syndrome (OMIM:201000); Carpenter syndrome (ORPHA:65759, frequent)
- RAB34 (RAB34, member RAS oncogene family): orofaciodigital syndrome 20 (OMIM:620718, 4/4)
- SMO (smoothened, frizzled class receptor): Curry-Jones syndrome (OMIM:601707, 3/10)
- WHCR (Wolf-Hirschhorn syndrome): Wolf-Hirschhorn syndrome (OMIM:194190, occasional)
- ZRSR2 (zinc finger CCCH-type, RNA binding motif and serine/arginine rich 2): orofaciodigital syndrome 21 (OMIM:301132, 5/7)
- ZSWIM6 (zinc finger SWIM-type containing 6): Acromelic frontonasal dysplasia (ORPHA:1827, very frequent); acromelic frontonasal dysostosis (OMIM:603671, 5/6)

Genes in whose patients this phenotype was looked for and not seen (2):
- GLI3 : Pallister-Hall syndrome (OMIM:146510, 0/20)
- LEF1 (lymphoid enhancer binding factor 1): Ectodermal dysplasia 17 with or without limb malformations (OMIM:621224, 0/1)

Identifier: HP:0001841
Synonyms: Partial/complete duplication of the phalanges of the big toe; Polydactyly affecting the hallux; Preaxial hallucal polydactyly; Preaxial polydactyly of feet; Preaxial polydactyly of foot; Preaxial polydactyly of the feet
Parent terms: is a Foot polydactyly; is a Abnormal hallux morphology; is a Preaxial polydactyly
Child terms with annotated genes: Polysyndactyly of hallux (1)
